# negative regulation of vitamin D biosynthetic process (GO:0010957)

Organism: Rattus norvegicus
Source: miEAA, GO Annotations indirect mature

microRNAs (1):
- rno-miR-203a-3p
